GO term: epidermal growth factor receptor signaling pathway
Species: Homo sapiens
Database: Gene Ontology annotations
Description: The series of molecular signals initiated by binding of a ligand to the tyrosine kinase receptor EGFR (ERBB1) on the surface of a cell. The pathway ends with regulation of a downstream cellular process, e.g. transcription.
Identifier: GO:0007173
Synonyms: EGF receptor signaling pathway; EGF receptor signalling pathway; EGFR signaling pathway; epidermal growth factor receptor signalling pathway; ERBB1 signaling pathway; receptor tyrosine-protein kinase erbB-1 signaling pathway
Parent terms: is a ERBB signaling pathway
Child terms with annotated genes: ERBB2-EGFR signaling pathway (8)
Aspect: biological process
Evidence codes: IBA biological aspect of ancestor; IDA direct assay; IEA electronic annotation; IGI genetic interaction; IMP mutant phenotype; ISS sequence or structural similarity; NAS non-traceable author statement; TAS traceable author statement

Genes annotated directly (45):
- ADAM17 (ADAM metallopeptidase domain 17): involved in, IDA (part of response to UV-A; causally upstream of positive regulation of G1/S transition of mitotic cell cycle; occurs in keratinocyte) PMID:18483258
- ADRA2A (adrenoceptor alpha 2A): involved in, IDA (has input EGFR) PMID:17215105; IDA (has input EGFR) PMID:17655843
- ADRA2B (adrenoceptor alpha 2B): involved in, IDA (has input EGFR) PMID:17215105; IEA
- ADRA2C (adrenoceptor alpha 2C): involved in, IDA (has input EGFR) PMID:17215105; IEA
- AKT1 (AKT serine/threonine kinase 1): involved in, IMP (part of response to UV-A; causally upstream of positive regulation of G1/S transition of mitotic cell cycle; occurs in keratinocyte) PMID:18483258; IDA PMID:20878056
- AREG (amphiregulin): involved in, IDA PMID:12743035; IBA; IEA
- BCAR1 (BCAR1 scaffold protein, Cas family member): involved in, ISS
- BCAR3 (BCAR3 adaptor protein, NSP family member): involved in, IMP PMID:18722344; IBA
- BRAF (B-Raf proto-oncogene, serine/threonine kinase): involved in, IDA PMID:18567582
- BTC (betacellulin): involved in, IDA PMID:8144591; IBA; IEA
- CTNNB1 (catenin beta 1): involved in, IDA PMID:18356165
- DGKQ (diacylglycerol kinase theta): involved in, IGI with EGF (has input EGFR) PMID:22732145
- EFEMP1 (EGF-like fibulin extracellular matrix protein 1): involved in, IDA PMID:19804359
- EGF (epidermal growth factor): involved in, IDA PMID:15611079; IDA (directly positively regulates MAPK cascade; directly positively regulates MAP kinase scaffold activity) PMID:18567582; IDA PMID:20353436; IMP PMID:22732145; 3 more
- EGFR (epidermal growth factor receptor): acts upstream of or within, IDA PMID:7736574; IDA PMID:9890893 | involved in, IDA PMID:12435727; IDA (positively regulates nitric-oxide synthase activity) PMID:12828935; IMP PMID:17655843; IMP (part of response to UV-A; causally upstream of positive regulation of G1/S transition of mitotic cell cycle; occurs in keratinocyte) PMID:18483258; 5 more
- EPGN (epithelial mitogen): involved in, IDA (part of positive regulation of cell population proliferation) PMID:15611079; IBA; IEA
- EREG (epiregulin): acts upstream of or within, IDA PMID:9556621 | involved in, IDA PMID:28783046; IDA PMID:9556621; ISS; IBA; 2 more
- GAB1 (GRB2 associated binding protein 1): involved in, TAS PMID:8596638
- GAREM1 (GRB2 associated regulator of MAPK1 subtype 1): involved in, IDA PMID:19509291; IBA
- GRB2 (growth factor receptor bound protein 2): involved in, TAS PMID:1322798; IMP PMID:8253073; IEA
- GRB7 (growth factor receptor bound protein 7): involved in, TAS PMID:9710451
- HBEGF (heparin binding EGF like growth factor): acts upstream of or within, IDA PMID:8702723 | involved in, IMP PMID:17655843; IDA PMID:8702723; IBA; IEA
- HDAC6 (histone deacetylase 6): involved in, IMP PMID:18356165
- IQGAP1 (IQ motif containing GTPase activating protein 1): involved in, IMP PMID:17563371; IMP (directly positively regulates MAPK cascade) PMID:18567582; IBA; IEA
- KIF16B (kinesin family member 16B): involved in, IMP PMID:15882625
- MAPK1 (mitogen-activated protein kinase 1): involved in, IDA (occurs in brain microvascular endothelial cell) PMID:24854121; IEA
- MAPK3 (mitogen-activated protein kinase 3): involved in, IDA (occurs in brain microvascular endothelial cell) PMID:24854121; IEA
- NCK2 (NCK adaptor protein 2): involved in, TAS PMID:9737977
- PDPK1 (3-phosphoinositide dependent protein kinase 1): involved in, IMP (occurs in stem cell) PMID:22454520
- PIGR (polymeric immunoglobulin receptor): involved in, IDA PMID:22022593
- PIK3C2A (phosphatidylinositol-4-phosphate 3-kinase catalytic subunit type 2 alpha): involved in, TAS PMID:17371240
- PIK3CA (phosphatidylinositol-4,5-bisphosphate 3-kinase catalytic subunit alpha): involved in, TAS
- PLCE1 (phospholipase C epsilon 1): involved in, NAS PMID:11022048; IMP PMID:29058690
- PLCG1 (phospholipase C gamma 1): involved in, IMP PMID:22454520; ISS
- PTPN11 (protein tyrosine phosphatase non-receptor type 11): involved in, TAS
- REPS2 (RALBP1 associated Eps domain containing 2): involved in, TAS PMID:9422736
- SACK1A (scaffolding CK1 anchoring protein A): involved in, IDA PMID:22886303; IBA
- SHC1 (SHC adaptor protein 1): involved in, TAS PMID:1623525; IBA
- SHC3 (SHC adaptor protein 3): involved in, TAS PMID:8808684
- SLC30A10 (solute carrier family 30 member 10): acts upstream of or within, IDA PMID:26728129
- SOS1 (SOS Ras/Rac guanine nucleotide exchange factor 1): involved in, IDA PMID:8663461; TAS
- SOX9 (SRY-box transcription factor 9): involved in, IEA; ISS PMID:21512138
- SRC (SRC proto-oncogene, non-receptor tyrosine kinase): involved in, TAS; IBA
- TGFA (transforming growth factor alpha): acts upstream of or within, IDA PMID:6315706 | involved in, IBA; IEA
- VIL1 (villin 1): involved in, IDA PMID:17229814

Genes annotated directly: involved in, IEA (5):
ADORA1 ARF4 NPR2 PRICKLE1 SOCS5

Genes annotated directly: involved in, IBA (7):
ERBB2 ABL1 PTK2B PTK2 ABL2 ERBB4 ERBB3

Shown not to apply (1):
- CRIPTO (cripto, EGF-CFC family member): acts upstream of or within, IDA PMID:8006041
